microRNA set: DSCC1
Species: Homo sapiens
Database: miEAA, miRTarBase mature

microRNAs (3):
hsa-miR-193b-3p, hsa-miR-26b-5p, hsa-miR-3163
